# TBX15 (T-box transcription factor 15)

Organism: Homo sapiens
Source: ChEA3 tissue library, cervix
Content: genes co-expressed with the factor in samples of this tissue

Co-expressed genes (300):
SLCO1B1, EN1, LHX9, HTR2C, HMX2, CHST8, FAM133A, NKX3-2, COL4A4, PROC, PITX2, ARMCX2, SPINK6, C5orf46, EPHX1, ZNF503, HMX3, CDKN2C, ACKR3, COL4A3, CNR1, HSPA8P4, FAM13C, TUSC1, RP11-341D18.5,
CRLF1, RP1-290F12.3, RP11-599B13.6, EDIL3, NXPH2, CH17-8C20.4, GGT4P, RP11-144O23.8, GRM8, HS6ST3, RP1-85D24.3, PGRMC2, MFAP2, PTX4, RP11-686D22.10, TSSK5P, COL5A1, RP11-411B10.4, SNX12, FRAS1, LDOC1, DPY19L2P4, NELL2, C6, CCDC185,
IGFL1P1, TSPAN3, TRIM16L, RP11-1267H10.2, PTMS, TKT, LSS, DLX5, CCDC34, IGSF10, PLAGL1, SLC35D3, TUB, ADRA2A, SSTR1, CERK, ZAR1, ROBO2, GABRG2, ERVV-2, TNFRSF11B, YAP1P1, POU3F2, RP11-666O2.4, GPC1,
SCARA3, NQO1, RP11-434D2.10, TMEM97, AKR1C2, ACLY, PCDHAC2, CDKN2A, INSM1, FDPS, MEGF9, ACAT2, NKAIN3, TNFRSF19, FN3KRP, CTC-295J13.3, BX842568.4, PRR9, KLHL1, RP11-27I1.6, ALDH3A1, STAC2, KCNH1, MZT2B, RP11-125O5.2,
GOLPH3, MEIS3P1, SHISA3, ADAMTS3, PDX1, TMEM59L, RP1-85D24.1, NT5DC2, MXD4, AC087350.1, COX4I1P2, FOXO4, ATG9A, GNG13, ESPNL, ENDOG, SCX, FLNA, AKR1C4, TMEM74, CDH2, PABPC4L, AC124312.1, CTBP2P6, BX842568.2,
NMU, BMPER, EPHA3, NDUFS6, ZNF428, LMO1, BMF, EMP3, CACNA2D1, SCT, PANX2, ADGRL2, KCNK1, GLIS1, CDIPT, CTD-2138O14.1, WNT7B, PMVK, LRP11, CXXC5, G6PD, HNRNPUL2-BSCL2, YBX1, AKR1C3, NACC2,
ERG28, AC006538.4, LRRC15, DHCR7, TAS2R10, PLA2G4A, WNT5A, SP8, C1QTNF3, AC013264.1, SPINK13, COL3A1, NELFB, ATXN10, SLAIN1, FBXO32, KIF26A, GGT7, HCN2, IKBKGP1, STAC, FADS2, AC009963.3, RP11-527L4.9, KLHL13,
MYDGF, CTBP2P4, SLC10A4, PRDM6, SLC35F3, PPIC, DND1, RP11-730B22.1, SIX2, CRIP3, PLOD1, ITGA11, ACTN4, PGD, GABRB1, ONECUT2, SCD, SLC38A5, SLC1A1, ZNF703, BASP1, RETREG2, NAT14, NHERF2, CCN3,
ARPC4, DTYMK, NPAS4, RP11-434H6.2, RPSAP72, ICMT, SLC9A2, LINGO2, THRA, AC024162.2, MEF2A, RP11-347H15.3, ANXA10, JPH1, RP11-439M15.1, CRTAC1, TADA3, ASPH, PLCXD3, HNRNPAB, GGT2P, RTL6, SLC44A5, ZNF865, CCDC188,
OXCT1, ECE1, PXMP2, TMEFF2, PCSK9, A3GALT2, NHERF1, TSPAN12, SSBP3, NDUFA3P1, B4GALT1, DPY19L1, HTRA1, CALR, ALDH3A2, PDF, GALNT1, MAP7D2, PAX4, SLC9A6, MMP17, ARSB, KHDRBS3, MLLT1, AC068134.10,
PIK3R3, BST2, RP11-490K7.4, FAM89B, RPL8, EMC7, FAM50B, ENOX1, GAPDHP71, LRRC61, CHLSN, GPC5, GUK1, ANOS1, MEF2D, DAP, TAS2R8, ZIC2, BEGAIN, NAPA, SAMD11, RPL12P30, CDIP1, RP11-242D8.2, ZNRF2P1,
KIAA2013, FLOT2, SLC16A9, DAB1, MSN, PRMT6, FOXQ1, CCND3, SQSTM1, C4orf17, FSCN1P1, DCLK2, RP4-816N1.8, CPXCR1, SREBF2, TPM2, ABL1, CTD-2015B23.2, C1orf198, PGRMC1, PDE3A, GUCY2F, ANO3, CELSR3, RHOA
